Organism: Homo sapiens
Source: Harmonizome dataset CTD Gene-Chemical Interactions
Set type: chemical
Association: gene-chemical associations by manual literature curation
Measurement: association by literature curation

Genes (16):
ALPL, BAK1, BCL2, DCC, ENPP1, IFNG, IL15, IL2, IL23A, IL6, NOS3, PTGS2, RB1, RELA, TNF, TP53

Gene list: Levamisole
Link: http://ctdbase.org/detail.go?type=chem&acc=D007978
